Factor: NFE2L1 (NFE2 like bZIP transcription factor 1)
Organism: Homo sapiens
Source: ChIP-Atlas target genes
Method: ChIP-seq peaks within 1 kb of the transcription start site, averaged over public experiments; at most 1,000 genes are listed

Genes ranked by mean peak score (1000):
ADRM1, NPAS4, CWC25, BRD2, SPTA1, NDUFAB1, SRSF2, MFSD11, LBR, XKR7, IFRD1, NQO1, PSMD7, IQSEC3, NDUFAF4, KLHL32, ACYP2, OR8G2P, PRDX1, ABCB6, PSMD14, TBP, PSMB1, PRR5, LOC388282,
PSMD3, INSM2, UBQLN1, NFE2L1, KATNAL1, ALDOA, CREBZF, HTR5A, SMIM10L1, PRH1-TAS2R14, MDC1, TXNRD1, ZSCAN31, PSMA1, PSMD11, CLTC, PSMC1, TEX19, SQSTM1, RAB37, PSMB5, ZBTB20, SLC1A5, BRF2, NUMBL,
TXN, PSMA6, CELSR3, VCP, HTATIP2, CAPN2, MKLN1, MTRNR2L8, E2F6, PSMA3, RBM7, C11orf71, UNKL, RANBP3, NRDC, PSMD12, REX1BD, PIR, SEC14L1, GHITM, GCFC2, NSFL1C, MTRNR2L2, AHCYL1, TBK1,
GCLM, DGCR6L, FAM219A, DNAI1, ME1, ANKRD36C, GLRA1, EGLN3, PTGES3, CPLX2, PSMB6, MTMR2, RAD23B, PCGF5, IKBKG, SLC25A21, PLAA, IFT74, PCNA, SULT1A1, PRR3, GNL1, ZNF219, DTD2, PSMD1,
LEMD3, PSMC6, HEMK2, FECH, DYNC1LI1, C1orf198, KEAP1, H4C8, DBF4B, C1S, OPLAH, OR8B4, HECTD1, SACK1H, INO80, PSMB2, ZC2HC1C, ACYP1, MAP4, LARP1, CHGB, UEVLD, DLD, OR8B2, TRIM44,
SULT1A4, SULT1A3, CEP295, HDAC4, C14orf119, ACIN1, SAYSD1, TXNL1, TMEM106B, RMND5A, MPHOSPH10, MCEE, VRK2, TM9SF1, AFG3L2, L1CAM, DNAJC11, SLC7A6OS, PRMT7, EVI5, GINS1, EPM2A, AGPS, ODC1, PSMC3,
EPHA10, PMS2, AIMP2, RFFL, ANKRD36, RXRA, RBM28, PSMB7, TTC39A, KDM2A, COX20, KMT2D, AIFM2, OR8B8, CANX, RPS8, RHBDD3, EWSR1, SSX1, PSMA4, LCLAT1, BACH1, AMBP, RPL31, SCFD1,
MAPK8IP2, NANP, DHRS4L2, ZFYVE27, HDAC2, ENOSF1, COQ8A, SLC26A1, PLEKHM3, ABCC6, POLE4, CD84, PSMA5, STRIP1, PHF10, KATNA1, STX16, IMMT, FAM227B, DTWD1, RSPH3, GOPC, DYNLRB2, SGK2, LRRFIP2,
TIGD1, EIF4E2, NUF2, LTV1, PSMC5, FTSJ3, ORC2, GNAL, TSLIG1, RBBP4, BARHL1, KDM3A, CPQ, TRIM16L, SEM1, CERS6, RPTOR, POMP, PIGF, CRIPT, BRMS1L, C10orf88, OSER1, G3BP1, GTF2A1,
TOMM5, SNRPB2, BCL7C, POC5, ZNF780B, GZF1, CDC16, THUMPD2, MRPS5, RBL1, ASNSD1, ASDURF, TUBGCP3, TBC1D19, ATP5MC2, PIK3R3, STK40, NDUFAF5, ESF1, FANCL, B3GALNT2, ZHX3, VMP1, PTRH2, NBPF1,
COA6, ENAM, TRMO, RFC1, NMT1, DCAKD, MED31, C17orf100, ARL6IP1, AP1G1, MACO1, APOL2, POLR1B, CLCF1, NUBP1, CHD1, MMP24, PRKDC, MCM4, TMEM186, SNRPD1, PMM2, ANKAR, SLC35A3, TMEM230,
TCAIM, WDR35, MRPL3, H4C12, PHOSPHO2, CFAP210, NOC3L, DHRS4L1, SLBP, SEC24C, PTP4A2, MFF, MAFG, ITFG2, RPS15A, PSMC2, GTF3C3, COMMD1, CCT4, ZNF337, WDR81, TRMT11, ANKEF1, PSMB4, DCPS,
CCDC146, ITPRID2, MXD1, GINS3, CMTR2, DDX1, CISD1, NME6, EAPP, CKLF-CMTM1, CKLF, S100A9, AIP, PLA2G6, KIF15, KIAA1143, AKAP11, TTC39C, IKZF3, VPS16, PCED1A, UGGT1, PHF5A, L3HYPDH, JKAMP,
COPS7B, ACO2, IFT56, UTP11, THOC3, SUPT16H, MINPP1, MED23, AATF, RPS7, RANBP2, FAM185A, CD302, SLC35F5, OGDHL, ACVR2A, DIABLO, MRPL45, ADGRG6, ZNF621, ZNF426, PNPT1, RREB1, HEATR5A, RPIA,
PTPRS, PHTF1, NT5DC1, DHDDS, SF3B5, RPL37A, LIN54, PCYT1A, ANKRD36B, WTAP, SST, SOD2, DNAJC6, CCDC138, BLOC1S2, ZNF25, SNAP25, PSMD6, SIRT3, RTF2, PSMD13, TNKS, RAD50, MRPL19, ECHDC1,
ZNF638, ZNF23, PMPCB, HBS1L, SPAG16, RAE1, IQCB1, EAF2, ABCF1, ZNF248, THUMPD3, EIF2S2, WDR26, C15orf61, ZCCHC7, RBM18, OSGIN1, MRRF, DCP1B, THEM6, SPTY2D1, SNRPB, SHQ1, MSN, WDR36,
MMADHC, KLHL12, FUCA2, SMAD2, SCGN, PGRMC2, MNAT1, H4C11, DCLRE1C, ARHGAP19, TRIP4, PHF3, CYP2J2, PUM2, LRRC59, EIF2D, CDIP1, TMEM209, TATDN1, NDUFB9, TOLLIP, PSMD8, OLA1, EBAG9, C3orf52,
TBC1D15, SYNRG, GDAP1, RABGGTA, PHKB, LACC1, ITFG1, CCDC122, H1-2, GMNN, RDH14, NTSR2, C7orf25, ACSL3, NAF1, MIA2, LAMP1, GOSR2, CFL2, ATP5F1E, PHF20, BAG2, TUBA1C, RBM45, NMI,
CNTRL, C5, ZSCAN12, POLR2J3, PDP2, NHLRC2, NBN, DCLRE1A, UNC80, OXA1L, HES6, WASHC2C, STAM2, NPPB, LOC389831, DYNC1I2, DHX40, ZNF771, RMDN2, RFX3, PCMTD2, KLHL9, KAAG1, DCDC2, CDC5L,
YWHAG, POLR3F, GEMIN2, DZANK1, SNX5, MGME1, IARS1, CLPX, ZC3H6, TFB1M, SCAND1, ROMO1, NFS1, NAGK, ALS2, ABCA5, GPN1, CCDC121, ZSCAN26, GTF3C4, DDX31, SLC35B3, RSRC1, PSMD4, HSPA9,
CD320, ALG1, TBC1D7-LOC100130357, TBC1D7, RNF130, XRCC6, TRDMT1, TINF2, STARD4, SS18L1, SDHAF4, RSL1D1, PSMA7, G2E3, FBXO33, DUS4L-BCAP29, DUS4L, DESI1, COG5, VEZT, RABL2B, PRPSAP1, MRPL44, FGD6, ANXA7,
TEX14, RAD51C, H1-4, GRM1, FEM1B, FAM133B, ATR, THAP5, SPG11, RIOK2, LRP2BP, FAM177A1, DNAJB9, COX18, ANKRD37, SRSF7, SMIM26, SLC9A8, PMS1, ORMDL1, MRPS30, IDE, SPART, SOX12, PTCD3,
POLR1A, PMVK, H3C2, POLR3G, MBLAC2, LSM5, ARHGAP5, USP40, RHEB, EEF1AKMT1, AMZ2, RNASEH1, DYNC2LI1, DHRS4, AP3S1, SMARCAL1, ORC4, NME1-NME2, NME1, MBD5, HBQ1, HAUS4, GOLGB1, DNAH14, ZSCAN30,
ERCC4, UBE2Z, PEX3, OR4K17, MTHFD2, MRPL33, ATP5MC3, APOC1, ADAT2, RAMAC, NUP54, NOL7, SANBR, H3C3, DARS1, UBOX5, STXBP4, SKP1, RUSF1, RALGAPA1, PSAP, MAP1LC3B2, MAN1A1, FASTKD5, COX11,
TSLIG2, ASCC3, ZMYND8, UNC50, RBBP9, PPP1CB, IL6, EFCAB13, COA5, SUV39H2, PRMT5, NEK11, MPHOSPH6, CETN3, ASTE1, ARL13B, UBFD1, STAT1, SLC7A11, SLC36A4, NRL, MTR, EARS2, DTWD2, DCAF11,
ATRN, SNX2, RPL21, PAFAH1B2, MRTFB, MBIP, ITGAV, COPS7A, ANAPC10, ABCE1, TTI1, RPRD1B, LSM10, ZCCHC9, ICE2, ZNF76, WDR89, RNF146, NHLRC1, HEXA, FANCA, TTC32, GOLIM4, WFDC3, IFT70B,
TCFL5, TBC1D32, POLR2C, NOB1, GOLGA4, DNTTIP1, BCL7B, VDAC2, MRPL27, ITGB3BP, HEATR5B, GPATCH11, GNPDA2, EME1, EFCAB7, DDX18, WDR43, SPAG4, MOB4, MARCHF4, FARSB, FAM149B1, ECD, DNAH7, XKR9,
LACTB2, CRNKL1, CFAP61, CCDC90B, AHI1, ABCA3, ZC3H15, PTDSS1, NDUFV2, MTERF3, LANCL1, CPS1, TRIM26, LARP4, FTCDNL1, TMX1, SF3A3, SETD4, POLG2, MKRN2, FBXL17, CSTF1, BBS5, AURKA, ZBTB18,
TRMT61B, TANK, RPS24, KIAA1586, COQ9, CIAPIN1, TAF9, RPUSD4, RAD17, MRPL58, LAMTOR5, HS3ST2, SIRAL1, ATOH7, AK6, ZNF549, STT3B, RNF6, MLH1, H4C15, H4C14, GTF2B, EPM2AIP1, CUL5, CSE1L,
CHMP3, SSBP1, SLC44A1, POLR2M, PET117, KAT14, CDK5RAP1, CDC27, AKAP10, RPP21, MTX2, MSH5, MIPOL1, GMCL1, CSNK2A1, CCNC, YIPF5, SLC24A1, RAD23A, POLR3E, OSTM1, MSL2, MPZL3, MARCHF7, KCTD16,
INTS14, DNAJC9, CENPC, VAMP4, USP14, SUPT20H, GUF1, EIF3CL, EIF3C, CCN2, CCDC59, ZC3H8, SNRNP200, MIA3, CTNNBL1, CCDC28A, STIP1, SDHAF3, PYURF, PIGY, LUC7L, HERC3, H2BC18, GLO1, FBXO4,
FAM120B, EFTUD2, DNAAF19, UTS2R, TYW2, SF3B6, REL, MRPL17, METTL2A, FAM228B, AARS2, TMEM217, TMA16, TBC1D22B, PTPN1, GTF2H2C, GTF2H2, CASC3, BLM, ANGEL2, TMEM169, SLMAP, PECR, MON1B, EIF2AK3,
ADI1, ZNF451, THUMPD1, RIOK1, NGDN, MRPS35, MITD1, H4C3, FAAH, CAGE1, ZNF529, ZNF235, STAMBPL1, SERINC3, PPIL1, LRRC8B, GCA, CLASP2, UBE2Q1, SULT1A2, SLF2, RPL5, PWP1, LCMT2, IMPDH2,
H2BC13, H2AC13, MAPDA, ZNF644, ZCWPW2, VPS35L, TOMM34, SRP19, RBM14-RBM4, RBM14, MRPS31, CHEK1, AZI2, ATP6V1G1, ZNF300, TSEN15, SCAPER, PGBD2, NREP, NET1, KIAA0319, FBXL5, DYNLRB1, AIG1, ZSCAN16,
THBS4, STK4, RPL9, PDE3B, NDUFA12, MTX3, LIAS, GOT2, FSIP1, DDX50, DCP1A, COMMD2, ZCWPW1, SLC5A11, SGO2, PFN4, MEPCE, MCM3, H3C4, GALM, ERCC3, CGRRF1, ZNF420, UBXN4, TRIM27,
SLC41A2, SLC25A36, SLC25A27, PPM1D, P4HB, MSANTD2, MIS18BP1, IMMP1L, ELP4, DGLUCY, DDX11, CYP39A1, SLC39A10, RMP64, ERLEC1, COX7C, ASB3, AKTIP, STRAP, STEAP1, RPS3, PRMT2, PLPBP, NFX1, NDUFB2,
KPNA2, CYP27A1, SVOP, SRSF6, RAD21L1, PCNP, LRRC61, LIMS1, H2BC17, H2AC17, CCDC66, AGBL3, ACTR3C, AASDH, SLC30A1, RWDD2B, NFYC, MTF2, FOXJ3, ELOVL1, BMS1, API5, AGGF1, UBE2D3, MRPL39,
GXYLT1, CISD2, CBX1, ZNG1B, ATG5, ZNF112, TRMT6, TMEM242, SRP14, SOWAHC, PALB2, NCK1, MCM8, KANSL3, HMGCS1, DCTN5, CUL7, CEBPZ, BIRC3, ZNF628, ZNF2, XYLB, WASHC4, UFD1, IFT70A,
SPOP, SEC62, NDUFB4, MTHFD1, MANBAL, KIAA1958, FBXO30, FAIM, DUSP21, CDC45, HSDL2-AS1, TNPO1, TBX1, SLC25A13, SDR39U1, SCLT1, PDCD2, MTRF1L, KRR1, HSF2, CAT, C4orf33, SSR3, SEC11A, LATS1,
CHORDC1, CCT2, CCDC92B, ZNF286A, ZNF180, YIPF4, WDR11, DYNLT2, SLC38A1, RLF, RBM26, PKP4, NUP50, MAP2K2, ERMARD, DUS2, DDX28, DDX19B, CCDC148, BTF3, TXLNA, TOP1, TAF7, SLC30A9, PSME3
